Organism: Homo sapiens
Source: DisGeNET, all sources
Class: Disease or Syndrome

Score 0.3 or more (12):
- MMP9 (matrix metallopeptidase 9)
- TGFB1 (transforming growth factor beta 1)
- TNF (tumor necrosis factor)
- AGER (advanced glycosylation end-product specific receptor)
- CYP2A6 (cytochrome P450 family 2 subfamily A member 6)
- ELN (elastin)
- EPHX1 (epoxide hydrolase 1)
- HMOX1 (heme oxygenase 1)
- ITGB6 (integrin subunit beta 6)
- MMP2 (matrix metallopeptidase 2)
- MMP12 (matrix metallopeptidase 12)
- SERPINA1 (serpin family A member 1)

Score below 0.1, mostly text-mined (2):
PLAGL2, SFTPC

Disease: Centriacinar Emphysema
UMLS: C0221227
